microRNA set: cysteine-type endopeptidase activity involved in apoptotic process
Species: Homo sapiens
Database: miEAA, miRPathDB GO Molecular function mature

microRNAs (35):
hsa-let-7c-5p, hsa-miR-106a-5p, hsa-miR-125a-5p, hsa-miR-125b-5p, hsa-miR-126-3p, hsa-miR-133a-3p, hsa-miR-133b, hsa-miR-138-5p, hsa-miR-143-3p, hsa-miR-145-5p, hsa-miR-146a-5p, hsa-miR-199a-5p, hsa-miR-200a-3p, hsa-miR-200b-3p, hsa-miR-200c-3p, hsa-miR-21-5p, hsa-miR-214-3p, hsa-miR-22-3p, hsa-miR-221-3p, hsa-miR-23a-3p, hsa-miR-29a-3p, hsa-miR-302a-5p, hsa-miR-323a-3p, hsa-miR-34a-3p, hsa-miR-34a-5p,
hsa-miR-3617-5p, hsa-miR-376c-3p, hsa-miR-429, hsa-miR-451a, hsa-miR-4699-3p, hsa-miR-548at-5p, hsa-miR-624-3p, hsa-miR-625-3p, hsa-miR-641, hsa-miR-92a-2-5p
